Organism: Mus musculus
Source: Mouse Genome Informatics, Mammalian Phenotype annotations of single-gene genotypes

Genes whose perturbation gives this phenotype (14):
- Dmd (dystrophin, muscular dystrophy): Dmd<mdx>/Dmd<mdx> PMID:12148865
- Trpv4 (transient receptor potential cation channel, subfamily V, member 4): Trpv4<tm1Msz>/Trpv4<tm1Msz> PMID:15925108
- Slc1a3 (solute carrier family 1 (glial high affinity glutamate transporter), member 3): Slc1a3<tm1Kta>/Slc1a3<tm1Kta> PMID:11102482
- Gpx1 (glutathione peroxidase 1): Gpx1<tm1Ysh>/Gpx1<tm1Ysh> PMID:11545230
- Smpx (small muscle protein, X-linked): Smpx<em1Jgao>/Y PMID:34722533; Smpx<em2Jgao>/Y PMID:34722533
- Grid1 (glutamate receptor, ionotropic, delta 1): Grid1<tm1Jnz>/Grid1<tm1Jnz> PMID:17438141
- Cdh23 (cadherin related 23 (otocadherin)): Cdh23<v>/Cdh23<+> PMID:14648237
- Atp2b2 (ATPase, Ca++ transporting, plasma membrane 2): Atp2b2<tm1Ges>/Atp2b2<+> PMID:11950541
- Sod1 (superoxide dismutase 1, soluble): Sod1<tm1Cep>/Sod1<tm1Cep> PMID:10436316
- Nfkb1 (nuclear factor of kappa light polypeptide gene enhancer in B cells 1, p105): Nfkb1<tm1Bal>/Nfkb1<tm1Bal> PMID:16571762
- Usp53 (ubiquitin specific peptidase 53): Usp53<mbo>/Usp53<+> PMID:26609154
- Kcnma1 (potassium large conductance calcium-activated channel, subfamily M, alpha member 1): Kcnma1<tm1Ruth>/Kcnma1<tm1Ruth> PMID:17074442
- Oprl1 (opioid receptor-like 1): Oprl1<tm1Hta>/Oprl1<tm1Hta> PMID:9155012
- Gjc3 (gap junction protein, gamma 3): Gjc3<tm1Paul>/Gjc3<tm1Paul> PMID:16481432

Phenotype: increased susceptibility to noise-induced hearing loss
greater than normal reduction in hearing sensitivity following exposure to acute noise that is injurious to the cochlea
Identifier: MP:0004597
Synonyms: decreased resistance to noise-induced hearing loss
Parent terms: is a abnormal susceptibility to hearing loss
